Organism: Homo sapiens
Source: Gene Ontology annotations
Aspect: biological process
Evidence codes: IEA electronic annotation

Genes annotated directly (1):
- EDNRA (endothelin receptor type A): involved in, IEA

GO term: renal albumin absorption
A renal system process in which albumin is taken up from the collecting ducts, glomerulus and proximal and distal loops of the nephron.
Identifier: GO:0097018
Parent terms: is a renal protein absorption
